regulation of mRNA stability involved in response to oxidative stress
Schizosaccharomyces pombe, Gene Ontology annotations

A process of regulation of mRNA stability that is involved in a response to oxidative stress.

Identifier: GO:2000815
Parent terms: is a regulation of mRNA stability involved in response to stress; part of response to oxidative stress
Aspect: biological process
Evidence codes: IMP mutant phenotype

Genes annotated directly (3):
- upf2 (nonsense-mediated decay protein Upf2): involved in, IMP PMID:16914721
- upf1 (ATP-dependent RNA helicase Upf1): involved in, IMP PMID:16914721
- csx1 (RNA-binding protein Csx1): involved in, IMP PMID:16914721
